Organism: Homo sapiens
Source: Enrichr library OMIM Expanded
Set type: genes associated with a disease
Resource: http://www.omim.org/downloads

Genes (84):
ADCY1, ADCY2, ADCY5, ADORA2A, ADRB2, AHR, AIP, AKAP13, APC, ARHGEF4, ARNT, AXIN2, BUB1, CACNA1F, CAV1, CAV3, CCND1, CDK1, CDX2, CEBPA, CGA, CREB1, CREBBP, CRHR1, CSNK2A1,
CSNK2A2, CTBP1, CTNNB1, CXCR2, DRD1, DRD2, EGFR, EP300, FOS, FUS, GIPC1, GNAI2, GNAQ, GNAS, GNAT1, GRM6, GTF2B, HDAC2, HMGA2, HNF1A, HNF1B, HNF4A, HSP90AA1, IGF1R, IQGAP1,
JAK1, JAK2, KPNA2, LHB, LHCGR, MEN1, NCOR2, NFKB1, NHERF1, NR2F1, NYX, OPRD1, PDE6B, PIK3R1, PLAG1, POU2F1, PPARA, PPP2CA, PRKACA, PTGIR, PTK2, PTPN13, PTPRK, PTPRU, RELA,
RGS18, RHO, SMAD1, STAT3, TFAP2A, THRA, TSHB, TSHR, VIPR1

Set: night blindness
